GO term: formaldehyde catabolic process
Species: Saccharomyces cerevisiae S288C
Database: Gene Ontology annotations
Description: The chemical reactions and pathways resulting in the breakdown of formaldehyde (methanal, H2C=O), the simplest aldehyde.
Identifier: GO:0046294
Synonyms: formaldehyde breakdown; formaldehyde catabolism; formaldehyde degradation; methanal catabolic process; methanal catabolism
Parent terms: is a small molecule catabolic process; is a aldehyde catabolic process; is a formaldehyde metabolic process; is a cellular detoxification of aldehyde
Aspect: biological process
Evidence codes: IBA biological aspect of ancestor; IDA direct assay; IEA electronic annotation; IMP mutant phenotype; RCA reviewed computational analysis

Genes annotated directly (3):
- FDH1 (formate dehydrogenase (NAD+)): involved in, RCA
- YJL068C (S-formylglutathione hydrolase): involved in, IMP PMID:10427036; IEA; RCA
- SFA1 (bifunctional alcohol dehydrogenase/S-(hydroxymethyl)glutathione dehydrogenase): involved in, IDA PMID:8483449; IEA; IBA; RCA
